Myofibril
Homo sapiens, Harmonizome dataset COMPARTMENTS Curated Protein Localization Evidence Scores 2025

The contractile element of skeletal and cardiac muscle; a long, highly organized bundle of actin, myosin, and other proteins that contracts by a sliding filament mechanism. (Gene Ontology, GO_0030016)

Link: http://amigo.geneontology.org/amigo/term/GO:0030016
Set type: cellular component
Association: protein-cellular component associations by integrating evidence from manual literature curation
Measurement: association by literature curation

Genes (173):
ATP2A1, FMNL3, MYBPHL, CFL2, TNNC2, TRIM63, ACTA1, CACNA1S, SYNM, MYH13, SYNE2, SYNE1, MYH15, SCO2, DNAJB4, SVIL, VCL, NEB, SIMC1, TPM3, PDLIM1, ANK1, SCN5A, TNNT3, FLNB,
TNNI2, PGM5, DNAJB6, MYOT, PALLD, SCO1, LDB3, SORBS2, PARVB, ACTN2, MYH1, ACTN1, TNNT1, SYNPO2, TMOD1, KRT19, PCNX4, DST, NEBL, PYROXD1, MYO18B, MYOM3, MYOM1, CAPN3, MYL1,
PKN1, TPM1, TPM2, LOC112694756, KY, PDE4DIP, TPM4, ADPRHL1, TNNT2, MYPN, ASB2, MYZAP, BMP10, ATP2B4, SRI, HABP4, MYH4, CSRP3, PLEC, MYH2, MYH3, NEXN, MYH7, RTN2, TTR,
MYL3, KLHL41, ACTC1, PPP1R12A, FKBP1A, FKBP1B, PPP1R12B, HRC, FLNC, RYR2, SLC4A1, OBSL1, CALM3, CALM1, CALM2, GGPS1, IGFN1, ARHGEF25, DES, LMOD1, LMOD3, SYNPO, LMOD2, FHL2, KLHL40,
AHNAK, PPP2R5A, BIN1, DMD, POLR2M, SYNC, FLNA, KCNN2, SMPX, CASQ1, STUB1, OBSCN, LRRC27, PDE4B, TMOD4, TMOD3, TMOD2, MYH8, CASQ2, AHNAK2, ACTL8, SCN1A, TCAP, MYLK2, ACTN4,
MYH6, ACTN3, PVALEF, MYL9, MYOZ3, NOS1AP, NOL6, CACNA1C, CACNA1D, MYBPC3, MYBPC2, MYBPC1, SYNPO2L, MYOM2, MYOZ1, MYL2, ITGB1BP2, MYL4, MYL7, SCN8A, KCNE1, ANK3, FHL5, ABRA, UNC13D,
MYOZ2, PDLIM4, SCN3B, CSRP1, TWF2, CSRP2, TWF1, RYR1, RYR3, MYL12B, PSMA6, MYBPH, SLC8A1, PDLIM5, PDLIM7, ANK2, PDLIM2, PDLIM3, TNNI3, TNNI1, ANKRD1, PRICKLE4, LRRC10
